CTCF (CCCTC-binding factor) (part 5 of 18)
Homo sapiens, GTRD 20.06

Method: at least one ChIP-seq meta-cluster of the factor in the promoter, -1000 to +100 bp from the transcription start site

Bound genes, continued:
ENSG00000149557, ENSG00000150076, ENSG00000150526, ENSG00000150732, ENSG00000151067, ENSG00000151327, ENSG00000151611, ENSG00000152926, ENSG00000154874, ENSG00000155070, ENSG00000156273, ENSG00000157021, ENSG00000157306, ENSG00000158169, ENSG00000158747, ENSG00000159216, ENSG00000159239, ENSG00000159247, ENSG00000159712, ENSG00000162685, ENSG00000162699, ENSG00000162840, ENSG00000163156, ENSG00000163602, ENSG00000164053,
ENSG00000164393, ENSG00000164616, ENSG00000165121, ENSG00000166104, ENSG00000166272, ENSG00000166530, ENSG00000166748, ENSG00000166848, ENSG00000166984, ENSG00000167459, ENSG00000167774, ENSG00000167807, ENSG00000168129, ENSG00000168630, ENSG00000168746, ENSG00000168852, ENSG00000169075, ENSG00000169084, ENSG00000169093, ENSG00000169253, ENSG00000170089, ENSG00000170647, ENSG00000170688, ENSG00000170919, ENSG00000171570,
ENSG00000171714, ENSG00000172014, ENSG00000172186, ENSG00000172746, ENSG00000172971, ENSG00000172974, ENSG00000173366, ENSG00000173867, ENSG00000173954, ENSG00000174403, ENSG00000174495, ENSG00000174678, ENSG00000174680, ENSG00000174840, ENSG00000174912, ENSG00000174977, ENSG00000175170, ENSG00000175604, ENSG00000175730, ENSG00000175741, ENSG00000175779, ENSG00000176007, ENSG00000176043, ENSG00000176124, ENSG00000176183,
ENSG00000176222, ENSG00000176243, ENSG00000176268, ENSG00000176343, ENSG00000176510, ENSG00000176659, ENSG00000176700, ENSG00000176752, ENSG00000176812, ENSG00000176857, ENSG00000176882, ENSG00000176912, ENSG00000176933, ENSG00000176998, ENSG00000177173, ENSG00000177197, ENSG00000177261, ENSG00000177337, ENSG00000177418, ENSG00000177447, ENSG00000177738, ENSG00000177770, ENSG00000177776, ENSG00000177803, ENSG00000177822,
ENSG00000177855, ENSG00000178082, ENSG00000178130, ENSG00000178146, ENSG00000178458, ENSG00000178631, ENSG00000178636, ENSG00000178654, ENSG00000178660, ENSG00000178734, ENSG00000178836, ENSG00000178882, ENSG00000179038, ENSG00000179082, ENSG00000179101, ENSG00000179141, ENSG00000179277, ENSG00000179342, ENSG00000179362, ENSG00000179420, ENSG00000179899, ENSG00000179967, ENSG00000179994, ENSG00000179997, ENSG00000180015,
ENSG00000180019, ENSG00000180071, ENSG00000180105, ENSG00000180150, ENSG00000180189, ENSG00000180221, ENSG00000180385, ENSG00000180389, ENSG00000180581, ENSG00000180610, ENSG00000180663, ENSG00000180803, ENSG00000180867, ENSG00000181097, ENSG00000181101, ENSG00000181135, ENSG00000181222, ENSG00000181227, ENSG00000181355, ENSG00000181741, ENSG00000181819, ENSG00000181977, ENSG00000182000, ENSG00000182021, ENSG00000182057,
ENSG00000182109, ENSG00000182230, ENSG00000182257, ENSG00000182351, ENSG00000182621, ENSG00000182625, ENSG00000182722, ENSG00000182814, ENSG00000182912, ENSG00000182965, ENSG00000183055, ENSG00000183148, ENSG00000183308, ENSG00000183432, ENSG00000183514, ENSG00000183586, ENSG00000183663, ENSG00000183674, ENSG00000183929, ENSG00000184012, ENSG00000184188, ENSG00000184220, ENSG00000184414, ENSG00000184423, ENSG00000184523,
ENSG00000184617, ENSG00000184844, ENSG00000185041, ENSG00000185087, ENSG00000185168, ENSG00000185203, ENSG00000185221, ENSG00000185275, ENSG00000185319, ENSG00000185607, ENSG00000185638, ENSG00000185834, ENSG00000185960, ENSG00000186047, ENSG00000186076, ENSG00000186184, ENSG00000186301, ENSG00000186369, ENSG00000186448, ENSG00000186493, ENSG00000186676, ENSG00000186704, ENSG00000186743, ENSG00000186854, ENSG00000186940,
ENSG00000187103, ENSG00000187172, ENSG00000187472, ENSG00000187481, ENSG00000187534, ENSG00000187536, ENSG00000187653, ENSG00000187695, ENSG00000187762, ENSG00000187812, ENSG00000187952, ENSG00000187999, ENSG00000188002, ENSG00000188086, ENSG00000188185, ENSG00000188223, ENSG00000188280, ENSG00000188314, ENSG00000188365, ENSG00000188459, ENSG00000188460, ENSG00000188477, ENSG00000188646, ENSG00000188707, ENSG00000188765,
ENSG00000188828, ENSG00000188831, ENSG00000188850, ENSG00000188985, ENSG00000189002, ENSG00000189089, ENSG00000189295, ENSG00000189348, ENSG00000189423, ENSG00000196085, ENSG00000196096, ENSG00000196205, ENSG00000196242, ENSG00000196295, ENSG00000196301, ENSG00000196390, ENSG00000196433, ENSG00000196593, ENSG00000196605, ENSG00000196656, ENSG00000196741, ENSG00000196826, ENSG00000196951, ENSG00000197099, ENSG00000197182,
ENSG00000197214, ENSG00000197445, ENSG00000197536, ENSG00000197582, ENSG00000197692, ENSG00000197744, ENSG00000197794, ENSG00000197815, ENSG00000197912, ENSG00000197943, ENSG00000198106, ENSG00000198134, ENSG00000198211, ENSG00000198454, ENSG00000198526, ENSG00000198618, ENSG00000198658, ENSG00000198788, ENSG00000198923, ENSG00000198948, ENSG00000199218, ENSG00000199319, ENSG00000199415, ENSG00000199480, ENSG00000199523,
ENSG00000199622, ENSG00000199640, ENSG00000199691, ENSG00000199719, ENSG00000199730, ENSG00000199815, ENSG00000199831, ENSG00000199878, ENSG00000199880, ENSG00000199883, ENSG00000199906, ENSG00000200084, ENSG00000200091, ENSG00000200198, ENSG00000200243, ENSG00000200304, ENSG00000200488, ENSG00000200649, ENSG00000200708, ENSG00000200741, ENSG00000200783, ENSG00000200814, ENSG00000200867, ENSG00000200890, ENSG00000200895,
ENSG00000200966, ENSG00000201010, ENSG00000201308, ENSG00000201384, ENSG00000201395, ENSG00000201423, ENSG00000201428, ENSG00000201458, ENSG00000201510, ENSG00000201581, ENSG00000201583, ENSG00000201600, ENSG00000201628, ENSG00000201640, ENSG00000201715, ENSG00000202093, ENSG00000202187, ENSG00000202216, ENSG00000202249, ENSG00000202344, ENSG00000202360, ENSG00000202415, ENSG00000202512, ENSG00000203307, ENSG00000203321,
ENSG00000203387, ENSG00000203395, ENSG00000203397, ENSG00000203413, ENSG00000203414, ENSG00000203435, ENSG00000203441, ENSG00000203497, ENSG00000203546, ENSG00000203616, ENSG00000203648, ENSG00000203706, ENSG00000203709, ENSG00000203761, ENSG00000203804, ENSG00000203855, ENSG00000204003, ENSG00000204011, ENSG00000204031, ENSG00000204053, ENSG00000204055, ENSG00000204060, ENSG00000204072, ENSG00000204121, ENSG00000204183,
ENSG00000204188, ENSG00000204194, ENSG00000204253, ENSG00000204352, ENSG00000204365, ENSG00000204403, ENSG00000204422, ENSG00000204434, ENSG00000204528, ENSG00000204529, ENSG00000204584, ENSG00000204637, ENSG00000204685, ENSG00000204709, ENSG00000204791, ENSG00000204860, ENSG00000204872, ENSG00000204894, ENSG00000205018, ENSG00000205056, ENSG00000205105, ENSG00000205312, ENSG00000205360, ENSG00000205361, ENSG00000205414,
ENSG00000205424, ENSG00000205449, ENSG00000205464, ENSG00000205488, ENSG00000205534, ENSG00000205579, ENSG00000205596, ENSG00000205622, ENSG00000205625, ENSG00000205716, ENSG00000205754, ENSG00000205794, ENSG00000205822, ENSG00000205879, ENSG00000205955, ENSG00000205971, ENSG00000205976, ENSG00000206120, ENSG00000206144, ENSG00000206145, ENSG00000206168, ENSG00000206417, ENSG00000206549, ENSG00000206702, ENSG00000206828,
ENSG00000206832, ENSG00000207922, ENSG00000211643, ENSG00000211673, ENSG00000211674, ENSG00000211683, ENSG00000211808, ENSG00000211829, ENSG00000212051, ENSG00000212127, ENSG00000212397, ENSG00000212528, ENSG00000212541, ENSG00000212555, ENSG00000212717, ENSG00000212743, ENSG00000212789, ENSG00000212961, ENSG00000212978, ENSG00000213016, ENSG00000213018, ENSG00000213025, ENSG00000213026, ENSG00000213028, ENSG00000213032,
ENSG00000213036, ENSG00000213046, ENSG00000213050, ENSG00000213058, ENSG00000213061, ENSG00000213067, ENSG00000213069, ENSG00000213076, ENSG00000213078, ENSG00000213080, ENSG00000213082, ENSG00000213087, ENSG00000213089, ENSG00000213091, ENSG00000213104, ENSG00000213108, ENSG00000213117, ENSG00000213118, ENSG00000213120, ENSG00000213122, ENSG00000213126, ENSG00000213128, ENSG00000213131, ENSG00000213133, ENSG00000213137,
ENSG00000213144, ENSG00000213148, ENSG00000213153, ENSG00000213157, ENSG00000213159, ENSG00000213160, ENSG00000213170, ENSG00000213172, ENSG00000213174, ENSG00000213178, ENSG00000213187, ENSG00000213194, ENSG00000213197, ENSG00000213201, ENSG00000213204, ENSG00000213205, ENSG00000213209, ENSG00000213212, ENSG00000213216, ENSG00000213228, ENSG00000213232, ENSG00000213247, ENSG00000213250, ENSG00000213260, ENSG00000213262,
ENSG00000213277, ENSG00000213279, ENSG00000213295, ENSG00000213297, ENSG00000213301, ENSG00000213303, ENSG00000213310, ENSG00000213328, ENSG00000213331, ENSG00000213344, ENSG00000213352, ENSG00000213355, ENSG00000213368, ENSG00000213370, ENSG00000213383, ENSG00000213386, ENSG00000213393, ENSG00000213400, ENSG00000213403, ENSG00000213409, ENSG00000213411, ENSG00000213423, ENSG00000213430, ENSG00000213433, ENSG00000213434,
ENSG00000213438, ENSG00000213443, ENSG00000213449, ENSG00000213452, ENSG00000213453, ENSG00000213455, ENSG00000213461, ENSG00000213484, ENSG00000213486, ENSG00000213489, ENSG00000213509, ENSG00000213513, ENSG00000213514, ENSG00000213522, ENSG00000213526, ENSG00000213536, ENSG00000213539, ENSG00000213549, ENSG00000213560, ENSG00000213561, ENSG00000213569, ENSG00000213574, ENSG00000213579, ENSG00000213587, ENSG00000213590,
ENSG00000213592, ENSG00000213594, ENSG00000213601, ENSG00000213604, ENSG00000213630, ENSG00000213642, ENSG00000213644, ENSG00000213645, ENSG00000213650, ENSG00000213655, ENSG00000213667, ENSG00000213690, ENSG00000213697, ENSG00000213707, ENSG00000213713, ENSG00000213721, ENSG00000213724, ENSG00000213731, ENSG00000213735, ENSG00000213747, ENSG00000213755, ENSG00000213761, ENSG00000213763, ENSG00000213770, ENSG00000213783,
ENSG00000213785, ENSG00000213786, ENSG00000213790, ENSG00000213857, ENSG00000213866, ENSG00000213871, ENSG00000213872, ENSG00000213875, ENSG00000213877, ENSG00000213881, ENSG00000213885, ENSG00000213888, ENSG00000213904, ENSG00000213926, ENSG00000213956, ENSG00000213959, ENSG00000213962, ENSG00000213976, ENSG00000213981, ENSG00000213997, ENSG00000213999, ENSG00000214003, ENSG00000214020, ENSG00000214027, ENSG00000214035,
ENSG00000214041, ENSG00000214045, ENSG00000214067, ENSG00000214077, ENSG00000214106, ENSG00000214121, ENSG00000214132, ENSG00000214145, ENSG00000214189, ENSG00000214190, ENSG00000214192, ENSG00000214200, ENSG00000214204, ENSG00000214210, ENSG00000214222, ENSG00000214243, ENSG00000214244, ENSG00000214264, ENSG00000214265, ENSG00000214266, ENSG00000214269, ENSG00000214283, ENSG00000214289, ENSG00000214297, ENSG00000214301,
ENSG00000214318, ENSG00000214347, ENSG00000214369, ENSG00000214380, ENSG00000214405, ENSG00000214425, ENSG00000214428, ENSG00000214433, ENSG00000214439, ENSG00000214465, ENSG00000214525, ENSG00000214533, ENSG00000214534, ENSG00000214546, ENSG00000214549, ENSG00000214559, ENSG00000214560, ENSG00000214578, ENSG00000214584, ENSG00000214593, ENSG00000214602, ENSG00000214646, ENSG00000214657, ENSG00000214659, ENSG00000214684,
ENSG00000214743, ENSG00000214759, ENSG00000214761, ENSG00000214772, ENSG00000214788, ENSG00000214796, ENSG00000214807, ENSG00000214812, ENSG00000214815, ENSG00000214820, ENSG00000214821, ENSG00000214823, ENSG00000214826, ENSG00000214853, ENSG00000214857, ENSG00000214867, ENSG00000214869, ENSG00000214875, ENSG00000214881, ENSG00000214883, ENSG00000214888, ENSG00000214889, ENSG00000214890, ENSG00000214900, ENSG00000214904,
ENSG00000214973, ENSG00000214999, ENSG00000215002, ENSG00000215004, ENSG00000215006, ENSG00000215023, ENSG00000215049, ENSG00000215057, ENSG00000215065, ENSG00000215067, ENSG00000215086, ENSG00000215094, ENSG00000215096, ENSG00000215110, ENSG00000215117, ENSG00000215146, ENSG00000215154, ENSG00000215156, ENSG00000215158, ENSG00000215165, ENSG00000215177, ENSG00000215179, ENSG00000215184, ENSG00000215199, ENSG00000215210,
ENSG00000215237, ENSG00000215286, ENSG00000215288, ENSG00000215296, ENSG00000215304, ENSG00000215311, ENSG00000215317, ENSG00000215351, ENSG00000215353, ENSG00000215368, ENSG00000215369, ENSG00000215380, ENSG00000215381, ENSG00000215388, ENSG00000215418, ENSG00000215440, ENSG00000215447, ENSG00000215448, ENSG00000215452, ENSG00000215464, ENSG00000215477, ENSG00000215478, ENSG00000215482, ENSG00000215483, ENSG00000215486,
ENSG00000215493, ENSG00000215512, ENSG00000215515, ENSG00000215546, ENSG00000215562, ENSG00000215572, ENSG00000215586, ENSG00000215720, ENSG00000215734, ENSG00000215765, ENSG00000215785, ENSG00000215790, ENSG00000215800, ENSG00000215802, ENSG00000215838, ENSG00000215840, ENSG00000215864, ENSG00000215871, ENSG00000215878, ENSG00000215881, ENSG00000215887, ENSG00000215900, ENSG00000215905, ENSG00000215909, ENSG00000216285,
ENSG00000216307, ENSG00000216316, ENSG00000216324, ENSG00000216331, ENSG00000216347, ENSG00000216360, ENSG00000216364, ENSG00000216378, ENSG00000216412, ENSG00000216425, ENSG00000216439, ENSG00000216519, ENSG00000216523, ENSG00000216560, ENSG00000216621, ENSG00000216624, ENSG00000216657, ENSG00000216663, ENSG00000216676, ENSG00000216687, ENSG00000216710, ENSG00000216721, ENSG00000216723, ENSG00000216740, ENSG00000216753,
ENSG00000216775, ENSG00000216811, ENSG00000216813, ENSG00000216835, ENSG00000216859, ENSG00000216906, ENSG00000216938, ENSG00000216966, ENSG00000217004, ENSG00000217027, ENSG00000217041, ENSG00000217078, ENSG00000217085, ENSG00000217094, ENSG00000217120, ENSG00000217135, ENSG00000217159, ENSG00000217178, ENSG00000217195, ENSG00000217268, ENSG00000217314, ENSG00000217330, ENSG00000217372, ENSG00000217408, ENSG00000217416,
ENSG00000217447, ENSG00000217488, ENSG00000217495, ENSG00000217527, ENSG00000217557, ENSG00000217566, ENSG00000217585, ENSG00000217612, ENSG00000217643, ENSG00000217680, ENSG00000217746, ENSG00000217769, ENSG00000217783, ENSG00000217786, ENSG00000217801, ENSG00000217805, ENSG00000217824, ENSG00000217825, ENSG00000217862, ENSG00000217897, ENSG00000217950, ENSG00000218018, ENSG00000218027, ENSG00000218029, ENSG00000218048,
ENSG00000218069, ENSG00000218073, ENSG00000218180, ENSG00000218187, ENSG00000218198, ENSG00000218213, ENSG00000218233, ENSG00000218283, ENSG00000218300, ENSG00000218313, ENSG00000218350, ENSG00000218363, ENSG00000218428, ENSG00000218483, ENSG00000218499, ENSG00000218537, ENSG00000218561, ENSG00000218574, ENSG00000218582, ENSG00000218586, ENSG00000218596, ENSG00000218617, ENSG00000218672, ENSG00000218676, ENSG00000218682,
ENSG00000218713, ENSG00000218725, ENSG00000218730, ENSG00000218732, ENSG00000218749, ENSG00000218757, ENSG00000218772, ENSG00000218792, ENSG00000218793, ENSG00000218803, ENSG00000218809, ENSG00000218868, ENSG00000218902, ENSG00000218965, ENSG00000218976, ENSG00000218980, ENSG00000218996, ENSG00000219027, ENSG00000219039, ENSG00000219085, ENSG00000219088, ENSG00000219095, ENSG00000219149, ENSG00000219150, ENSG00000219159,
ENSG00000219253, ENSG00000219273, ENSG00000219274, ENSG00000219284, ENSG00000219294, ENSG00000219298, ENSG00000219302, ENSG00000219314, ENSG00000219375, ENSG00000219387, ENSG00000219433, ENSG00000219453, ENSG00000219487, ENSG00000219491, ENSG00000219532, ENSG00000219553, ENSG00000219575, ENSG00000219582, ENSG00000219619, ENSG00000219627, ENSG00000219653, ENSG00000219666, ENSG00000219681, ENSG00000219682, ENSG00000219700,
ENSG00000219702, ENSG00000219703, ENSG00000219758, ENSG00000219784, ENSG00000219790, ENSG00000219797, ENSG00000219806, ENSG00000219870, ENSG00000219881, ENSG00000219891, ENSG00000219926, ENSG00000219986, ENSG00000219993, ENSG00000220030, ENSG00000220131, ENSG00000220139, ENSG00000220157, ENSG00000220204, ENSG00000220240, ENSG00000220256, ENSG00000220291, ENSG00000220326, ENSG00000220347, ENSG00000220370, ENSG00000220378,
ENSG00000220412, ENSG00000220446, ENSG00000220483, ENSG00000220505, ENSG00000220515, ENSG00000220541, ENSG00000220583, ENSG00000220600, ENSG00000220635, ENSG00000220660, ENSG00000220734, ENSG00000220758, ENSG00000220804, ENSG00000220831, ENSG00000220848, ENSG00000220871, ENSG00000220884, ENSG00000220908, ENSG00000220924, ENSG00000220937, ENSG00000220949, ENSG00000220960, ENSG00000220986, ENSG00000221031, ENSG00000221042,
ENSG00000221406, ENSG00000221514, ENSG00000221562, ENSG00000221753, ENSG00000221857, ENSG00000221870, ENSG00000221879, ENSG00000221891, ENSG00000221990, ENSG00000222030, ENSG00000222174, ENSG00000222386, ENSG00000222438, ENSG00000222439, ENSG00000222448, ENSG00000222449, ENSG00000222460, ENSG00000222496, ENSG00000222515, ENSG00000222604, ENSG00000222895, ENSG00000222974, ENSG00000223006, ENSG00000223039, ENSG00000223117,
ENSG00000223282, ENSG00000223298, ENSG00000223299, ENSG00000223313, ENSG00000223349, ENSG00000223353, ENSG00000223375, ENSG00000223391, ENSG00000223393, ENSG00000223396, ENSG00000223398, ENSG00000223401, ENSG00000223403, ENSG00000223416, ENSG00000223419, ENSG00000223427, ENSG00000223428, ENSG00000223436, ENSG00000223452, ENSG00000223457, ENSG00000223458, ENSG00000223470, ENSG00000223473, ENSG00000223475, ENSG00000223476,
ENSG00000223478, ENSG00000223479, ENSG00000223485, ENSG00000223487, ENSG00000223488, ENSG00000223495, ENSG00000223498, ENSG00000223503, ENSG00000223505, ENSG00000223506, ENSG00000223508, ENSG00000223509, ENSG00000223514, ENSG00000223519, ENSG00000223528, ENSG00000223538, ENSG00000223539, ENSG00000223544, ENSG00000223546, ENSG00000223558, ENSG00000223559, ENSG00000223562, ENSG00000223571, ENSG00000223586, ENSG00000223589,
ENSG00000223595, ENSG00000223599, ENSG00000223605, ENSG00000223608, ENSG00000223612, ENSG00000223620, ENSG00000223621, ENSG00000223628, ENSG00000223635, ENSG00000223646, ENSG00000223650, ENSG00000223653, ENSG00000223657, ENSG00000223669, ENSG00000223679, ENSG00000223688, ENSG00000223691, ENSG00000223704, ENSG00000223707, ENSG00000223715, ENSG00000223716, ENSG00000223721, ENSG00000223723, ENSG00000223725, ENSG00000223734,
ENSG00000223741, ENSG00000223745, ENSG00000223746, ENSG00000223749, ENSG00000223751, ENSG00000223768, ENSG00000223774, ENSG00000223777, ENSG00000223782, ENSG00000223791, ENSG00000223797, ENSG00000223799, ENSG00000223803, ENSG00000223804, ENSG00000223812, ENSG00000223813, ENSG00000223815, ENSG00000223819, ENSG00000223824, ENSG00000223825, ENSG00000223828, ENSG00000223831, ENSG00000223836, ENSG00000223841, ENSG00000223843,
ENSG00000223847, ENSG00000223866, ENSG00000223867, ENSG00000223869, ENSG00000223874, ENSG00000223878, ENSG00000223880, ENSG00000223890, ENSG00000223896, ENSG00000223897, ENSG00000223910, ENSG00000223920, ENSG00000223928, ENSG00000223935, ENSG00000223946, ENSG00000223951, ENSG00000223965, ENSG00000223968, ENSG00000223976, ENSG00000223982, ENSG00000223984, ENSG00000223986, ENSG00000224001, ENSG00000224003, ENSG00000224014,
ENSG00000224027, ENSG00000224032, ENSG00000224039, ENSG00000224040, ENSG00000224043, ENSG00000224054, ENSG00000224059, ENSG00000224063, ENSG00000224066, ENSG00000224067, ENSG00000224069, ENSG00000224078, ENSG00000224079, ENSG00000224080, ENSG00000224082, ENSG00000224086, ENSG00000224092, ENSG00000224093, ENSG00000224094, ENSG00000224097, ENSG00000224110, ENSG00000224121, ENSG00000224128, ENSG00000224129, ENSG00000224136,
ENSG00000224144, ENSG00000224149, ENSG00000224155, ENSG00000224157, ENSG00000224159, ENSG00000224160, ENSG00000224161, ENSG00000224162, ENSG00000224167, ENSG00000224172, ENSG00000224187, ENSG00000224188, ENSG00000224195, ENSG00000224208, ENSG00000224220, ENSG00000224222, ENSG00000224232, ENSG00000224235, ENSG00000224237, ENSG00000224238, ENSG00000224240, ENSG00000224251, ENSG00000224260, ENSG00000224263, ENSG00000224273,
ENSG00000224277, ENSG00000224295, ENSG00000224302, ENSG00000224307, ENSG00000224309, ENSG00000224311, ENSG00000224318, ENSG00000224321, ENSG00000224322, ENSG00000224323, ENSG00000224324, ENSG00000224331, ENSG00000224333, ENSG00000224334, ENSG00000224337, ENSG00000224339, ENSG00000224341, ENSG00000224344, ENSG00000224352, ENSG00000224358, ENSG00000224361, ENSG00000224366, ENSG00000224367, ENSG00000224372, ENSG00000224388,
ENSG00000224400, ENSG00000224403, ENSG00000224407, ENSG00000224410, ENSG00000224411, ENSG00000224416, ENSG00000224418, ENSG00000224426, ENSG00000224427, ENSG00000224431, ENSG00000224436, ENSG00000224441, ENSG00000224442, ENSG00000224447, ENSG00000224448, ENSG00000224458, ENSG00000224459, ENSG00000224465, ENSG00000224466, ENSG00000224467, ENSG00000224471, ENSG00000224479, ENSG00000224486, ENSG00000224493, ENSG00000224497,
ENSG00000224505, ENSG00000224510, ENSG00000224523, ENSG00000224535, ENSG00000224540, ENSG00000224543, ENSG00000224547, ENSG00000224548, ENSG00000224550, ENSG00000224553, ENSG00000224555, ENSG00000224563, ENSG00000224565, ENSG00000224570, ENSG00000224579, ENSG00000224584, ENSG00000224585, ENSG00000224589, ENSG00000224594, ENSG00000224602, ENSG00000224604, ENSG00000224614, ENSG00000224616, ENSG00000224620, ENSG00000224629,
ENSG00000224632, ENSG00000224640, ENSG00000224647, ENSG00000224653, ENSG00000224662, ENSG00000224666, ENSG00000224667, ENSG00000224669, ENSG00000224670, ENSG00000224671, ENSG00000224677, ENSG00000224680, ENSG00000224685, ENSG00000224689, ENSG00000224692, ENSG00000224701, ENSG00000224713, ENSG00000224723, ENSG00000224727, ENSG00000224728, ENSG00000224730, ENSG00000224751, ENSG00000224758, ENSG00000224761, ENSG00000224764,
ENSG00000224769, ENSG00000224776, ENSG00000224783, ENSG00000224786, ENSG00000224795, ENSG00000224806, ENSG00000224807, ENSG00000224808, ENSG00000224815, ENSG00000224816, ENSG00000224820, ENSG00000224822, ENSG00000224825, ENSG00000224826, ENSG00000224829, ENSG00000224830, ENSG00000224834, ENSG00000224836, ENSG00000224839, ENSG00000224850, ENSG00000224851, ENSG00000224854, ENSG00000224856, ENSG00000224857, ENSG00000224858,
ENSG00000224860, ENSG00000224861, ENSG00000224864, ENSG00000224869, ENSG00000224886, ENSG00000224887, ENSG00000224888, ENSG00000224896, ENSG00000224897, ENSG00000224906, ENSG00000224908, ENSG00000224911, ENSG00000224916, ENSG00000224920, ENSG00000224928, ENSG00000224943, ENSG00000224946, ENSG00000224948, ENSG00000224962, ENSG00000224963, ENSG00000224968, ENSG00000224971, ENSG00000224984, ENSG00000224987, ENSG00000224988,
ENSG00000225011, ENSG00000225014, ENSG00000225018, ENSG00000225022, ENSG00000225026, ENSG00000225028, ENSG00000225039, ENSG00000225046, ENSG00000225053, ENSG00000225063, ENSG00000225076, ENSG00000225078, ENSG00000225082, ENSG00000225094, ENSG00000225099, ENSG00000225112, ENSG00000225122, ENSG00000225123, ENSG00000225125, ENSG00000225126, ENSG00000225136, ENSG00000225138, ENSG00000225142, ENSG00000225155, ENSG00000225156,
ENSG00000225165, ENSG00000225167, ENSG00000225169, ENSG00000225170, ENSG00000225173, ENSG00000225176, ENSG00000225182, ENSG00000225183, ENSG00000225185, ENSG00000225192, ENSG00000225194, ENSG00000225205, ENSG00000225209, ENSG00000225216, ENSG00000225226, ENSG00000225234, ENSG00000225240, ENSG00000225249, ENSG00000225253, ENSG00000225259, ENSG00000225263, ENSG00000225264, ENSG00000225275, ENSG00000225282, ENSG00000225292,
ENSG00000225297, ENSG00000225302, ENSG00000225329, ENSG00000225333, ENSG00000225334, ENSG00000225336, ENSG00000225345, ENSG00000225347, ENSG00000225355, ENSG00000225358, ENSG00000225360, ENSG00000225365, ENSG00000225385, ENSG00000225386, ENSG00000225387, ENSG00000225392, ENSG00000225398, ENSG00000225401, ENSG00000225407, ENSG00000225413, ENSG00000225415, ENSG00000225416, ENSG00000225421, ENSG00000225422, ENSG00000225427,
ENSG00000225442, ENSG00000225446, ENSG00000225447, ENSG00000225451, ENSG00000225455, ENSG00000225473, ENSG00000225478, ENSG00000225480, ENSG00000225487, ENSG00000225496, ENSG00000225505, ENSG00000225506, ENSG00000225507, ENSG00000225510, ENSG00000225511, ENSG00000225513, ENSG00000225521, ENSG00000225522, ENSG00000225530, ENSG00000225531, ENSG00000225549, ENSG00000225551, ENSG00000225558, ENSG00000225561, ENSG00000225574,
ENSG00000225580, ENSG00000225582, ENSG00000225585, ENSG00000225591, ENSG00000225625, ENSG00000225632, ENSG00000225638, ENSG00000225639, ENSG00000225640, ENSG00000225642, ENSG00000225650, ENSG00000225665, ENSG00000225670, ENSG00000225672, ENSG00000225673, ENSG00000225675, ENSG00000225678, ENSG00000225689, ENSG00000225690, ENSG00000225701, ENSG00000225705, ENSG00000225710, ENSG00000225711, ENSG00000225719, ENSG00000225720,
ENSG00000225726, ENSG00000225727, ENSG00000225730, ENSG00000225739, ENSG00000225741, ENSG00000225742, ENSG00000225745, ENSG00000225746, ENSG00000225755, ENSG00000225760, ENSG00000225770, ENSG00000225774, ENSG00000225777, ENSG00000225779, ENSG00000225787, ENSG00000225795, ENSG00000225797, ENSG00000225803, ENSG00000225806, ENSG00000225807, ENSG00000225808, ENSG00000225811, ENSG00000225813, ENSG00000225816, ENSG00000225827,
ENSG00000225832, ENSG00000225850, ENSG00000225851, ENSG00000225857, ENSG00000225864, ENSG00000225869, ENSG00000225870, ENSG00000225879, ENSG00000225880, ENSG00000225885, ENSG00000225898, ENSG00000225900, ENSG00000225904, ENSG00000225905, ENSG00000225906, ENSG00000225914, ENSG00000225918, ENSG00000225920, ENSG00000225925, ENSG00000225928, ENSG00000225931, ENSG00000225933, ENSG00000225935, ENSG00000225938, ENSG00000225940,
ENSG00000225943, ENSG00000225947, ENSG00000225949, ENSG00000225957, ENSG00000225960, ENSG00000225969, ENSG00000225971, ENSG00000225975, ENSG00000225978, ENSG00000225979, ENSG00000225981, ENSG00000225990, ENSG00000225992, ENSG00000226004, ENSG00000226007, ENSG00000226013, ENSG00000226014, ENSG00000226024, ENSG00000226025, ENSG00000226028, ENSG00000226030, ENSG00000226034, ENSG00000226036, ENSG00000226038, ENSG00000226040,
ENSG00000226041, ENSG00000226043, ENSG00000226045, ENSG00000226046, ENSG00000226048, ENSG00000226054, ENSG00000226056, ENSG00000226057, ENSG00000226059, ENSG00000226064, ENSG00000226066, ENSG00000226067, ENSG00000226068, ENSG00000226072, ENSG00000226074, ENSG00000226096, ENSG00000226098, ENSG00000226117, ENSG00000226119, ENSG00000226121, ENSG00000226133, ENSG00000226142, ENSG00000226147, ENSG00000226149, ENSG00000226158,
ENSG00000226160, ENSG00000226183, ENSG00000226188, ENSG00000226191, ENSG00000226193, ENSG00000226200, ENSG00000226205, ENSG00000226209, ENSG00000226211, ENSG00000226212, ENSG00000226220, ENSG00000226229, ENSG00000226233, ENSG00000226239, ENSG00000226242, ENSG00000226243, ENSG00000226253, ENSG00000226261, ENSG00000226268, ENSG00000226273, ENSG00000226284, ENSG00000226285, ENSG00000226314, ENSG00000226324, ENSG00000226329
